cell-cell contact zone
Mus musculus, Gene Ontology annotations

Extended zone of intimate apposition between two cells containing one or more types of intercellular junctions, e.g., the intercalated disk of muscle.

Identifier: GO:0044291
Synonyms: cell cell contact zone
Parent terms: is a cell-cell junction
Child terms with annotated genes: intercalated disc (68)
Aspect: cellular component
Evidence codes: IBA biological aspect of ancestor; IDA direct assay; IEA electronic annotation; ISO sequence orthology; ISS sequence or structural similarity

Genes annotated directly (21):
- Afdn (afadin, adherens junction formation factor): located in, ISO
- Ahnak (AHNAK nucleoprotein): located in, IEA; ISO; ISS (part of myoblast) PMID:21940993
- Ajap1 (adherens junction associated protein 1): is active in, IBA | located in, IEA; ISO
- Baiap2l2 (BAI1-associated protein 2-like 2): located in, ISS; IEA; ISO
- Bloc1s6 (biogenesis of lysosomal organelles complex-1, subunit 6, pallidin): is active in, IDA PMID:19116644; IBA
- Cadm4 (cell adhesion molecule 4): is active in, IBA | located in, ISS; IEA; ISO
- Flcn (folliculin): colocalizes with, ISS; IEA; ISO
- Jam2 (junction adhesion molecule 2): located in, ISO
- Jam3 (junction adhesion molecule 3): is active in, IBA | located in, IEA; ISO
- Nectin1 (nectin cell adhesion molecule 1): located in, IDA (part of cochlear inner hair cell; part of organ of Corti) PMID:23533177
- Nectin2 (nectin cell adhesion molecule 2): located in, IDA (part of cochlear inner hair cell; part of organ of Corti) PMID:23533177
- Nectin3 (nectin cell adhesion molecule 3): located in, IDA (part of cochlear inner hair cell; part of organ of Corti) PMID:23533177
- Opalin (oligodendrocytic myelin paranodal and inner loop protein): is active in, IBA | part of, IDA PMID:18490449
- Pcdh9 (protocadherin 9): located in, IDA (part of neuron) PMID:22982106
- Pcdha9 (protocadherin alpha 9): is active in, IDA PMID:34888534; ISS PMID:34888534
- Pecam1 (platelet/endothelial cell adhesion molecule 1): located in, IDA PMID:20724702
- Pkp4 (plakophilin 4): colocalizes with, ISS; IEA; ISO
- Scrib (scribbled planar cell polarity): located in, IDA (part of early embryo) PMID:22333836
- Tiam1 (T cell lymphoma invasion and metastasis 1): located in, ISS; ISO
- Tjp2 (tight junction protein 2): located in, ISO
- Vcl (vinculin): is active in, IBA | located in, ISO

Genes annotated directly: located in, IEA; ISO (6):
Rap2b, Flot2, Flot1, Fgfrl1, Rap2c, Gja1

Further genes annotated to more specific terms (66):
Actn1 Adra1b Akap6 Ank2 Ank3 Ankrd23 Anxa5 Anxa6 Atp1a1 Atp1a2 Atp1b1 Atp2a2 Camk2d Capzb Cav3 Cdh2 Ctnna1 Ctnna3 Ctnnb1 Cxadr Des Dsc2 Dsg2 Dsp Dst
Fgf13 Fhod1 Fxyd1 Gja5 Hamp Hamp2 Itgb1 Itgb6 Jup Kcna5 Kcnj11 Kcnj2 Kcnk2 Myh1 Nrap Obscn Pak1 Pgm5 Pik3ca Pkp2 Prkca Ptk2 Rangrf Scn1a Scn1b
Scn2a Scn4b Scn5a Slc2a1 Slc31a1 Slc4a1 Slc8a1 Slc9a1 Sptan1 Sptbn4 Tjp1 Tln2 Tmem65 Vamp5 Xirp1 Ywhah
